# WAGR Syndrome

Organism: Homo sapiens
Source: DisGeNET, all sources
Class: Disease or Syndrome

Score 0.3 or more (3):
- PAX6 (paired box 6)
- WT1 (WT1 transcription factor)
- BDNF (brain derived neurotrophic factor)

Score 0.1 to 0.3 (1):
ELP4

Score below 0.1, mostly text-mined (9):
DEL11P13 PRRG4 MPPED2 CAT HTC2 HRAS LMO2 LGR4 LUZP2

UMLS: C0206115
